PD228144
Homo sapiens, Probes & Drugs

Targets (6):
- THRB (thyroid hormone receptor beta): biochemical pActivity 4.9
- TGR: biochemical pActivity 4.3
- AMPC: biochemical pActivity 4.0
- MEN1 (menin 1): biochemical pActivity 4.53
- KMT2A (lysine methyltransferase 2A): biochemical pActivity 4.5
- MAPT (microtubule associated protein tau): biochemical pActivity 5.0
